Organism: Homo sapiens
Source: GTRD 20.06 (part 7 of 8)
Method: at least one ChIP-seq meta-cluster of the factor in the promoter, -1000 to +100 bp from the transcription start site

Bound genes, continued:
POPDC2, POPDC3, POR, POT1, POTEF, POTEH, POTEJ, POU2F1, POU2F2, POU6F1, POU6F2, POU6F2-AS1, PP2D1, PPA1, PPA2, PPAN, PPARA, PPARG, PPARGC1A, PPARGC1B, PPAT, PPATP1, PPCS, PPDPFL, PPEF1,
PPFIA1, PPFIA1P1, PPFIA2-AS2, PPFIA3, PPFIA4, PPFIBP1, PPFIBP2, PPHLN1, PPIA, PPIAP41, PPIAP46, PPIAP52, PPIAP69, PPIB, PPID, PPIEL, PPIG, PPIH, PPIL2, PPIL3, PPIL4, PPIL6, PPIP5K2, PPL, PPM1A,
PPM1B, PPM1D, PPM1E, PPM1F, PPM1G, PPM1H, PPM1K, PPM1L, PPM1M, PPM1N, PPME1, PPOX, PPP1CA, PPP1CB, PPP1CC, PPP1R10, PPP1R11, PPP1R12A, PPP1R12A-AS1, PPP1R12B, PPP1R12C, PPP1R13B, PPP1R13B-DT, PPP1R13L, PPP1R14B,
PPP1R14B-AS1, PPP1R15A, PPP1R16A, PPP1R18, PPP1R1AP1, PPP1R1B, PPP1R1C, PPP1R2, PPP1R21, PPP1R26, PPP1R26-AS1, PPP1R35, PPP1R35-AS1, PPP1R36, PPP1R37, PPP1R3C, PPP1R3D, PPP1R3E, PPP1R3F, PPP1R42, PPP1R7, PPP1R8, PPP1R9A-AS1, PPP1R9B, PPP2CA,
PPP2CB, PPP2R1B, PPP2R2A, PPP2R2B, PPP2R2D, PPP2R3A, PPP2R3C, PPP2R5A, PPP2R5B, PPP2R5C, PPP2R5E, PPP3CA, PPP3CB, PPP3CB-AS1, PPP3CC, PPP3R1, PPP4C, PPP4R1, PPP4R2, PPP4R3A, PPP4R3B, PPP4R3B-DT, PPP4R4, PPP5C, PPP5D1P,
PPP6C, PPP6R1, PPP6R2, PPP6R3, PPRC1, PPT1, PPT2, PPT2-EGFL8, PPWD1, PQBP1, PRADC1, PRAF2, PRAME, PRAME-AS, PRANCR, PRB3, PRC1, PRC1-AS1, PRCC, PRCD, PRCP, PRCPP1, PRDM1, PRDM10, PRDM10-DT,
PRDM15, PRDM2, PRDM4, PRDM5, PRDM6, PRDX1, PRDX2, PRDX3, PRDX5, PRDX6, PRDX6-AS1, PRECSIT, PRELID1, PRELID2, PRELID3B, PRELID3BP5, PREP, PREP-AS1, PREPL, PREX1, PRH1, PRICKLE1, PRICKLE2-AS3, PRIM1, PRIM2,
PRIMPOL, PRKAA1, PRKAB1, PRKAB1-AS1, PRKAB2, PRKACA, PRKACB, PRKAG1, PRKAG2, PRKAR1A, PRKAR1B, PRKAR1B-AS2, PRKAR2A, PRKAR2A-AS1, PRKAR2B, PRKCA, PRKCD, PRKCE, PRKCH, PRKCI, PRKCQ-AS1, PRKCSH, PRKCZ, PRKCZ-DT, PRKD1,
PRKD2, PRKD3, PRKD3-DT, PRKDC, PRKN, PRKRA, PRKRIP1, PRLH, PRLR, PRMT1, PRMT2, PRMT2IP, PRMT3, PRMT5, PRMT5-DT, PRMT6, PRMT7, PRMT9, PROCR, PROM1, PRORP, PRORSD1P, PROS1, PROSER1, PROSER2,
PROSER2-AS1, PROSER3, PROZ, PRP4K, PRPF18, PRPF19, PRPF3, PRPF31, PRPF38A, PRPF38AP2, PRPF38B, PRPF39, PRPF39-DT, PRPF4, PRPF40A, PRPF40B, PRPF6, PRPF8, PRPS1L1, PRPS2, PRPSAP1, PRPSAP2, PRR11, PRR12, PRR13,
PRR14, PRR14L, PRR16, PRR19, PRR29, PRR29-AS1, PRR3, PRR4, PRR5L, PRR7, PRRC1, PRRC2A, PRRC2B, PRRC2C, PRRG2, PRRT1, PRRT2, PRRT3-AS1, PRRT4, PRSS23, PRSS29P, PRSS36, PRSS3P4, PRSS8, PRTG,
PRUNE1, PRUNE2, PRXL2AP1, PRXL2B, PRXL2C, PSAP, PSAT1, PSCA, PSD, PSD3, PSEN1, PSENEN, PSG1, PSG10P, PSG5, PSG8, PSIP1, PSMA1, PSMA2, PSMA3, PSMA3-AS1, PSMA4, PSMA5, PSMA6, PSMA7,
PSMB1, PSMB10, PSMB2, PSMB3, PSMB4, PSMB5, PSMB6, PSMB7, PSMB8, PSMB8-AS1, PSMB9, PSMC2, PSMC3IP, PSMC4, PSMC5, PSMC6, PSMC6P2, PSMD1, PSMD10, PSMD11, PSMD12, PSMD12P1, PSMD13, PSMD14, PSMD14-DT,
PSMD2, PSMD4, PSMD5, PSMD6, PSMD6-AS1, PSMD7, PSMD9, PSME1, PSME2, PSME2P1, PSME3, PSME3IP1, PSME4, PSMF1, PSMG1, PSMG2, PSMG3, PSMG3-AS1, PSORS1C1, PSPC1, PSPC1P1, PSPH, PSRC1, PSTK, PSTPIP1,
PTBP1, PTBP2, PTBP3, PTCD1, PTCD2, PTCD2P1, PTCD2P2, PTCD3, PTCH1, PTCHD4, PTDSS1, PTDSS2, PTEN, PTENP1, PTENP1-AS, PTER, PTGDS, PTGER4, PTGES2, PTGES2-DT, PTGES3, PTGES3L, PTGES3L-AARSD1, PTGFR, PTGFRN,
PTGR1, PTGR2, PTGR3, PTGS2, PTK2, PTK2B, PTK6, PTK7, PTMA, PTMAP5, PTMS, PTN, PTOV1, PTOV1-AS1, PTP4A1, PTP4A2, PTPA, PTPMT1, PTPN11, PTPN12, PTPN13, PTPN14, PTPN18, PTPN2, PTPN21,
PTPN22, PTPN23, PTPN23-DT, PTPN4, PTPN6, PTPN9, PTPRA, PTPRD, PTPRD-AS1, PTPRE, PTPRF, PTPRG, PTPRG-AS1, PTPRH, PTPRK, PTPRM, PTPRR, PTRHD1, PTS, PTTG1, PTTG1IP, PTTG3P, PTX3, PUDP, PUF60,
PUM1, PUM2, PUM3, PURA, PURB, PURG, PURPL, PUS1, PUS10, PUS7, PUS7L, PUSL1, PVRIG, PVT1, PWP1, PWWP2A, PWWP3A, PXDC1, PXDN, PXDNL, PXK, PXMP2, PXMP4, PXN, PXN-AS1,
PXT1, PXYLP1, PYCARD-AS1, PYCR1, PYCR2, PYCR3, PYDC2, PYGB, PYGL, PYGM, PYGO2, PYM1, PYROXD1, PYROXD2, PYY2, QARS1, QKI, QPCT, QPCTL, QRFP, QRICH1, QRICH2, QRSL1P3, QSER1, QSOX1,
QTGAL, QTMAN, QTRT1, QTRT2, R3HCC1, R3HCC1L, R3HDM1, R3HDM2, R3HDM2-DT, R3HDM4, RAB10, RAB11A, RAB11B, RAB11B-AS1, RAB11FIP1, RAB11FIP2, RAB11FIP3, RAB11FIP5, RAB12, RAB13, RAB14, RAB15, RAB17, RAB17-DT, RAB1A,
RAB1B, RAB20, RAB21, RAB22A, RAB23, RAB26, RAB27A, RAB27B, RAB28P3, RAB29, RAB2A, RAB2B, RAB30, RAB30-DT, RAB31, RAB32, RAB33A, RAB33B, RAB33B-AS1, RAB34, RAB35, RAB37, RAB3A, RAB3C, RAB3GAP1,
RAB3GAP2, RAB3IL1, RAB3IP, RAB3IP-DT, RAB40B, RAB40C, RAB43, RAB4A, RAB4B, RAB5A, RAB5B, RAB5C, RAB5IF, RAB6A, RAB6B, RAB7A, RAB7B, RAB8A, RAB8B, RAB9BP1, RABAC1, RABEP1, RABEP2, RABEPK, RABGAP1,
RABGAP1L, RABGAP1L-DT, RABGEF1, RABGEF1P1, RABGEF1P2, RABGGTA, RABGGTB, RABIF, RABL2A, RABL2B, RABL3, RABL6, RAC1, RAC2, RACGAP1, RACK1, RAD1, RAD17, RAD18, RAD21, RAD21-AS1, RAD21L1, RAD23A, RAD23B, RAD50,
RAD51, RAD51-AS1, RAD51AP1, RAD51AP2, RAD51B, RAD51C, RAD51D, RAD52, RAD54B, RAD54L, RAD9A, RAD9B, RADIL, RAE1, RAET1E, RAET1L, RAF1, RAG1, RAG2, RAI1, RAI14, RALA, RALB, RALBP1, RALBP1P1,
RALGAPA1, RALGAPA2, RALGAPB, RALGDS, RALGPS1, RALGPS2, RALY, RAMAC, RAMACL, RAMP1, RAN, RANBP1, RANBP10, RANBP17, RANBP2, RANBP3, RANBP6, RANBP9, RANGAP1, RANGRF, RAP1A, RAP1B, RAP1GAP2, RAP1GDS1, RAP2A,
RAP2B, RAP2C, RAPGEF1, RAPGEF2, RAPGEF3, RAPGEF4, RAPGEF4-AS1, RAPGEF5, RAPGEF6, RAPGEFL1, RAPH1, RARA, RARB, RARG, RARRES1, RARS1, RARS2, RASA1, RASA2, RASA2-IT1, RASA3, RASAL2, RASAL2-AS1, RASGEF1A, RASGRF2,
RASGRP1, RASGRP2, RASGRP3, RASL10A, RASL11A, RASSF1, RASSF1-AS1, RASSF3, RASSF3-AS1, RASSF4, RASSF5, RASSF7, RASSF8, RAVER1, RAVER2, RB1, RB1-DT, RB1CC1, RBAK, RBAK-RBAKDN, RBBP4, RBBP4P2, RBBP5, RBBP6, RBBP7,
RBBP8, RBBP9, RBCK1, RBFA, RBFOX1, RBFOX2, RBIS, RBISP5, RBKS, RBL1, RBL2, RBM10, RBM11, RBM12, RBM12B, RBM12B-DT, RBM14, RBM14-RBM4, RBM15, RBM15-AS1, RBM17, RBM18, RBM19, RBM20, RBM22,
RBM23, RBM24, RBM25, RBM26, RBM26-AS1, RBM27, RBM27-POU4F3, RBM28, RBM3, RBM33, RBM34, RBM38, RBM39, RBM4, RBM43, RBM45, RBM47, RBM47-AS1, RBM48, RBM4B, RBM5, RBM6, RBM7, RBM8A, RBMS1,
RBMS2, RBMS3, RBMS3-AS3, RBMX, RBMX2, RBMXL1, RBPJ, RC3H1, RC3H1-DT, RC3H2, RCAN1, RCAN3, RCBTB1, RCBTB2, RCC1, RCC1L, RCC2, RCC2-AS1, RCC2P4, RCCD1, RCE1, RCHY1, RCL1, RCN1, RCN2,
RCOR1, RCOR3, RD3L, RDH10, RDH10-AS1, RDH11, RDH12, RDH13, RDH5, RDM1P2, RDM1P5, RDX, REC8, RECQL, RECQL4, RECQL5, REDIC1, REELD1, REEP1, REEP2, REEP3, REEP4, REEP5, REEP6, REG1B,
REG3G, REG4, REL, REL-DT, RELA, RELCH, RELL1, RELL2, RELN, RELT, REP15, REPIN1, REPIN1-AS1, REPS1, REPS2, RER1, RERE, RERG, RESF1, REST, RETREG1-AS1, RETREG2, RETREG3, RETSAT, REV1,
REV3L, REX1BD, REXO1, REXO2, REXO4, REXO5, RFC1, RFC2, RFC3P1, RFC4, RFC5, RFESD, RFFL, RFK, RFKP2, RFKP3, RFKP6, RFNG, RFPL3, RFPL3S, RFT1, RFTN1, RFTN2, RFWD3, RFX1,
RFX2, RFX3, RFX4, RFX5, RFX5-AS1, RFX7, RFXANK, RGL1, RGL2, RGMB, RGMB-AS1, RGP1, RGPD2, RGPD8, RGS10, RGS12, RGS13, RGS14, RGS17, RGS19, RGS2, RGS20, RGS22, RGS3, RGS4,
RGS5, RGS6, RGS9, RGS9BP, RHBDD1, RHBDD2, RHBDD3, RHBDF1, RHBDF2, RHBDL1, RHBDL2, RHCE, RHEB, RHEBL1, RHEX, RHNO1, RHOA, RHOB, RHOBTB1, RHOBTB2, RHOBTB2-AS1, RHOBTB3, RHOC, RHOF, RHOH,
RHOJ, RHOQ, RHOQ-AS1, RHOT1, RHOT2, RHPN1, RHPN1-AS1, RIBC1, RIC1, RIC8A, RIC8B, RICTOR, RIDA, RIF1, RILP, RILPL1, RILPL2, RIMBP2, RIMKLB, RIMOC1, RIMS1, RIMS2, RIN1, RIN2, RIN3,
RING1, RINT1, RIOK1, RIOK2, RIOK3, RIOX2, RIPK1, RIPK2, RIPOR1, RIPOR3, RIPOR3-AS1, RIT1, RITA1, RLIG1, RLIM, RLIMP2, RLIMP3, RLN1, RLN2, RMC1, RMDN1, RMDN2, RMDN3, RMI1, RMI2,
RMND1, RMND5A, RMND5B, RMP24, RMP24P1, RMP64, RMRP, RMST, RN7SK, RN7SKP10, RN7SKP106, RN7SKP11, RN7SKP111, RN7SKP112, RN7SKP114, RN7SKP115, RN7SKP117, RN7SKP122, RN7SKP123, RN7SKP128, RN7SKP140, RN7SKP143, RN7SKP145, RN7SKP152, RN7SKP153,
RN7SKP160, RN7SKP161, RN7SKP168, RN7SKP174, RN7SKP175, RN7SKP179, RN7SKP187, RN7SKP190, RN7SKP192, RN7SKP193, RN7SKP2, RN7SKP21, RN7SKP210, RN7SKP218, RN7SKP219, RN7SKP222, RN7SKP223, RN7SKP226, RN7SKP227, RN7SKP235, RN7SKP247, RN7SKP253, RN7SKP258, RN7SKP261, RN7SKP265,
RN7SKP270, RN7SKP273, RN7SKP288, RN7SKP29, RN7SKP33, RN7SKP37, RN7SKP4, RN7SKP46, RN7SKP49, RN7SKP50, RN7SKP52, RN7SKP56, RN7SKP58, RN7SKP62, RN7SKP64, RN7SKP66, RN7SKP70, RN7SKP73, RN7SKP8, RN7SKP85, RN7SKP89, RN7SKP98, RN7SKP99, RN7SL1, RN7SL111P,
RN7SL117P, RN7SL127P, RN7SL135P, RN7SL141P, RN7SL14P, RN7SL153P, RN7SL159P, RN7SL15P, RN7SL164P, RN7SL165P, RN7SL166P, RN7SL167P, RN7SL16P, RN7SL174P, RN7SL184P, RN7SL18P, RN7SL191P, RN7SL19P, RN7SL208P, RN7SL213P, RN7SL216P, RN7SL220P, RN7SL229P, RN7SL230P, RN7SL233P,
RN7SL237P, RN7SL23P, RN7SL240P, RN7SL242P, RN7SL246P, RN7SL255P, RN7SL261P, RN7SL267P, RN7SL273P, RN7SL285P, RN7SL288P, RN7SL294P, RN7SL3, RN7SL300P, RN7SL305P, RN7SL306P, RN7SL308P, RN7SL311P, RN7SL321P, RN7SL329P, RN7SL32P, RN7SL330P, RN7SL336P, RN7SL338P, RN7SL344P,
RN7SL346P, RN7SL350P, RN7SL351P, RN7SL362P, RN7SL370P, RN7SL375P, RN7SL377P, RN7SL382P, RN7SL390P, RN7SL394P, RN7SL398P, RN7SL402P, RN7SL418P, RN7SL419P, RN7SL423P, RN7SL430P, RN7SL431P, RN7SL432P, RN7SL434P, RN7SL440P, RN7SL442P, RN7SL443P, RN7SL444P, RN7SL44P, RN7SL452P,
RN7SL455P, RN7SL459P, RN7SL461P, RN7SL466P, RN7SL470P, RN7SL471P, RN7SL472P, RN7SL473P, RN7SL47P, RN7SL481P, RN7SL482P, RN7SL498P, RN7SL4P, RN7SL515P, RN7SL517P, RN7SL521P, RN7SL525P, RN7SL531P, RN7SL535P, RN7SL538P, RN7SL547P, RN7SL558P, RN7SL559P, RN7SL55P, RN7SL571P,
RN7SL577P, RN7SL57P, RN7SL591P, RN7SL594P, RN7SL598P, RN7SL600P, RN7SL608P, RN7SL615P, RN7SL635P, RN7SL644P, RN7SL650P, RN7SL652P, RN7SL653P, RN7SL655P, RN7SL657P, RN7SL658P, RN7SL659P, RN7SL65P, RN7SL660P, RN7SL670P, RN7SL672P, RN7SL675P, RN7SL67P, RN7SL688P, RN7SL68P,
RN7SL698P, RN7SL706P, RN7SL713P, RN7SL716P, RN7SL717P, RN7SL728P, RN7SL731P, RN7SL733P, RN7SL735P, RN7SL736P, RN7SL737P, RN7SL738P, RN7SL748P, RN7SL754P, RN7SL756P, RN7SL760P, RN7SL76P, RN7SL774P, RN7SL782P, RN7SL784P, RN7SL788P, RN7SL78P, RN7SL791P, RN7SL793P, RN7SL794P,
RN7SL795P, RN7SL800P, RN7SL801P, RN7SL804P, RN7SL807P, RN7SL809P, RN7SL810P, RN7SL813P, RN7SL814P, RN7SL815P, RN7SL817P, RN7SL819P, RN7SL81P, RN7SL820P, RN7SL822P, RN7SL824P, RN7SL825P, RN7SL827P, RN7SL831P, RN7SL840P, RN7SL861P, RN7SL865P, RN7SL87P, RNA5-8SP2, RNA5SP104,
RNA5SP109, RNA5SP110, RNA5SP112, RNA5SP121, RNA5SP127, RNA5SP128, RNA5SP129, RNA5SP139, RNA5SP146, RNA5SP147, RNA5SP149, RNA5SP155, RNA5SP174, RNA5SP177, RNA5SP179, RNA5SP18, RNA5SP180, RNA5SP181, RNA5SP190, RNA5SP192, RNA5SP193, RNA5SP194, RNA5SP195, RNA5SP198, RNA5SP21,
RNA5SP212, RNA5SP221, RNA5SP227, RNA5SP232, RNA5SP237, RNA5SP239, RNA5SP240, RNA5SP241, RNA5SP246, RNA5SP249, RNA5SP260, RNA5SP265, RNA5SP274, RNA5SP278, RNA5SP280, RNA5SP282, RNA5SP283, RNA5SP284, RNA5SP290, RNA5SP292, RNA5SP301, RNA5SP304, RNA5SP317, RNA5SP319, RNA5SP323,
RNA5SP333, RNA5SP339, RNA5SP340, RNA5SP362, RNA5SP363, RNA5SP364, RNA5SP371, RNA5SP372, RNA5SP375, RNA5SP377, RNA5SP378, RNA5SP379, RNA5SP384, RNA5SP385, RNA5SP392, RNA5SP395, RNA5SP396, RNA5SP399, RNA5SP427, RNA5SP435, RNA5SP436, RNA5SP437, RNA5SP439, RNA5SP44, RNA5SP443,
RNA5SP444, RNA5SP456, RNA5SP465, RNA5SP469, RNA5SP47, RNA5SP476, RNA5SP479, RNA5SP481, RNA5SP483, RNA5SP488, RNA5SP490, RNA5SP496, RNA5SP499, RNA5SP53, RNA5SP531, RNA5SP54, RNA5SP60, RNA5SP87, RNA5SP91, RNA5SP92, RNA5SP95, RNASE11, RNASE11-AS1, RNASE12, RNASE2,
RNASE4, RNASEH1, RNASEH2B, RNASEK, RNASEK-C17orf49, RNASEL, RND1, RND2, RND3, RNF10, RNF103, RNF103-CHMP3, RNF11, RNF111, RNF114, RNF115, RNF121, RNF123, RNF126, RNF13, RNF130, RNF133, RNF135, RNF138, RNF138P2,
RNF139, RNF139-DT, RNF144A, RNF144B, RNF145, RNF146, RNF149, RNF152, RNF157, RNF166, RNF167, RNF168, RNF17, RNF170, RNF175, RNF181, RNF185, RNF187, RNF19A, RNF2, RNF207, RNF212, RNF212B, RNF213, RNF213-AS1,
RNF214, RNF215, RNF216, RNF216-IT1, RNF216P1, RNF217, RNF220, RNF223, RNF225, RNF227, RNF24, RNF25, RNF31, RNF32, RNF32-DT, RNF34, RNF38, RNF4, RNF40, RNF41, RNF43, RNF44, RNF5, RNF6, RNF7,
RNFT1-DT, RNFT2, RNGTT, RNH1, RNLS, RNMT, RNPC3, RNPC3-DT, RNPEP, RNPEPL1, RNPS1, RNU1-100P, RNU1-108P, RNU1-124P, RNU1-131P, RNU1-134P, RNU1-138P, RNU1-14P, RNU1-155P, RNU1-15P, RNU1-16P, RNU1-17P, RNU1-19P, RNU1-2, RNU1-23P,
RNU1-30P, RNU1-34P, RNU1-38P, RNU1-52P, RNU1-58P, RNU1-5P, RNU1-63P, RNU1-64P, RNU1-6P, RNU1-72P, RNU1-73P, RNU1-77P, RNU1-82P, RNU1-93P, RNU105B, RNU11, RNU11-6P, RNU12, RNU2-11P, RNU2-17P, RNU2-27P, RNU2-31P, RNU2-34P, RNU2-35P, RNU2-36P,
RNU2-37P, RNU2-39P, RNU2-42P, RNU2-46P, RNU2-50P, RNU2-53P, RNU2-58P, RNU2-63P, RNU2-65P, RNU2-69P, RNU2-6P, RNU2-7P, RNU4-1, RNU4-10P, RNU4-14P, RNU4-15P, RNU4-2, RNU4-22P, RNU4-24P, RNU4-28P, RNU4-39P, RNU4-40P, RNU4-47P, RNU4-50P, RNU4-51P,
RNU4-62P, RNU4-67P, RNU4-77P, RNU4-80P, RNU4-89P, RNU4-9P, RNU4ATAC, RNU4ATAC18P, RNU5A-1, RNU5A-3P, RNU5A-6P, RNU5A-8P, RNU5B-1, RNU5D-1, RNU5E-1, RNU5E-9P, RNU5F-1, RNU5F-3P, RNU6-1, RNU6-1003P, RNU6-1004P, RNU6-1009P, RNU6-100P, RNU6-1013P, RNU6-1016P,
RNU6-101P, RNU6-1020P, RNU6-1045P, RNU6-1068P, RNU6-1069P, RNU6-1073P, RNU6-107P, RNU6-1081P, RNU6-1089P, RNU6-108P, RNU6-1090P, RNU6-1092P, RNU6-1095P, RNU6-1097P, RNU6-1099P, RNU6-10P, RNU6-1102P, RNU6-1107P, RNU6-1111P, RNU6-1115P, RNU6-1122P, RNU6-1131P, RNU6-1134P, RNU6-1136P, RNU6-1143P,
RNU6-1147P, RNU6-1152P, RNU6-1154P, RNU6-1158P, RNU6-1162P, RNU6-1163P, RNU6-1167P, RNU6-1169P, RNU6-1170P, RNU6-1174P, RNU6-1176P, RNU6-1188P, RNU6-1195P, RNU6-1198P, RNU6-11P, RNU6-1203P, RNU6-1204P, RNU6-1205P, RNU6-1209P, RNU6-120P, RNU6-1214P, RNU6-1218P, RNU6-121P, RNU6-1231P, RNU6-1234P,
RNU6-1236P, RNU6-1237P, RNU6-123P, RNU6-1243P, RNU6-1245P, RNU6-1249P, RNU6-1257P, RNU6-1260P, RNU6-1266P, RNU6-1267P, RNU6-1272P, RNU6-1279P, RNU6-1280P, RNU6-1282P, RNU6-1290P, RNU6-1294P, RNU6-1297P, RNU6-1300P, RNU6-1305P, RNU6-1309P, RNU6-1322P, RNU6-1328P, RNU6-1332P, RNU6-136P, RNU6-137P,
RNU6-140P, RNU6-141P, RNU6-143P, RNU6-148P, RNU6-151P, RNU6-158P, RNU6-166P, RNU6-168P, RNU6-169P, RNU6-172P, RNU6-177P, RNU6-181P, RNU6-182P, RNU6-183P, RNU6-189P, RNU6-190P, RNU6-198P, RNU6-2, RNU6-210P, RNU6-216P, RNU6-221P, RNU6-22P, RNU6-235P, RNU6-238P, RNU6-240P,
RNU6-242P, RNU6-246P, RNU6-249P, RNU6-254P, RNU6-269P, RNU6-26P, RNU6-272P, RNU6-278P, RNU6-285P, RNU6-288P, RNU6-291P, RNU6-298P, RNU6-301P, RNU6-302P, RNU6-307P, RNU6-310P, RNU6-312P, RNU6-315P, RNU6-31P, RNU6-322P, RNU6-32P, RNU6-340P, RNU6-341P, RNU6-342P, RNU6-358P,
RNU6-370P, RNU6-373P, RNU6-375P, RNU6-37P, RNU6-386P, RNU6-387P, RNU6-388P, RNU6-392P, RNU6-395P, RNU6-398P, RNU6-399P, RNU6-415P, RNU6-420P, RNU6-422P, RNU6-425P, RNU6-429P, RNU6-430P, RNU6-433P, RNU6-454P, RNU6-455P, RNU6-463P, RNU6-487P, RNU6-490P, RNU6-491P, RNU6-494P,
RNU6-501P, RNU6-503P, RNU6-507P, RNU6-509P, RNU6-513P, RNU6-514P, RNU6-518P, RNU6-525P, RNU6-529P, RNU6-539P, RNU6-53P, RNU6-541P, RNU6-542P, RNU6-545P, RNU6-55P, RNU6-566P, RNU6-571P, RNU6-573P, RNU6-57P, RNU6-592P, RNU6-593P, RNU6-596P, RNU6-59P, RNU6-5P, RNU6-606P,
RNU6-608P, RNU6-613P, RNU6-618P, RNU6-619P, RNU6-620P, RNU6-622P, RNU6-627P, RNU6-62P, RNU6-632P, RNU6-634P, RNU6-640P, RNU6-642P, RNU6-644P, RNU6-645P, RNU6-657P, RNU6-65P, RNU6-660P, RNU6-661P, RNU6-665P, RNU6-670P, RNU6-672P, RNU6-678P, RNU6-680P, RNU6-685P, RNU6-689P,
RNU6-693P, RNU6-7, RNU6-701P, RNU6-703P, RNU6-726P, RNU6-737P, RNU6-743P, RNU6-750P, RNU6-755P, RNU6-759P, RNU6-762P, RNU6-763P, RNU6-775P, RNU6-780P, RNU6-784P, RNU6-786P, RNU6-789P, RNU6-790P, RNU6-795P, RNU6-796P, RNU6-79P, RNU6-8, RNU6-817P, RNU6-821P, RNU6-824P,
RNU6-826P, RNU6-82P, RNU6-834P, RNU6-836P, RNU6-851P, RNU6-853P, RNU6-856P, RNU6-858P, RNU6-862P, RNU6-863P, RNU6-875P, RNU6-877P, RNU6-87P, RNU6-881P, RNU6-883P, RNU6-885P, RNU6-891P, RNU6-893P, RNU6-9, RNU6-908P, RNU6-90P, RNU6-910P, RNU6-914P, RNU6-917P, RNU6-918P,
RNU6-920P, RNU6-925P, RNU6-92P, RNU6-936P, RNU6-939P, RNU6-942P, RNU6-945P, RNU6-946P, RNU6-94P, RNU6-951P, RNU6-969P, RNU6-970P, RNU6-979P, RNU6-97P, RNU6-984P, RNU6-990P, RNU6-993P, RNU6-997P, RNU6-998P, RNU6-999P, RNU6ATAC, RNU6ATAC19P, RNU6ATAC24P, RNU6ATAC26P, RNU6ATAC30P,
RNU6ATAC36P, RNU6ATAC42P, RNU6ATAC9P, RNU7-1, RNU7-104P, RNU7-105P, RNU7-107P, RNU7-10P, RNU7-110P, RNU7-113P, RNU7-121P, RNU7-124P, RNU7-125P, RNU7-12P, RNU7-136P, RNU7-147P, RNU7-148P, RNU7-151P, RNU7-154P, RNU7-169P, RNU7-174P, RNU7-186P, RNU7-196P, RNU7-19P, RNU7-26P,
RNU7-27P, RNU7-35P, RNU7-38P, RNU7-41P, RNU7-45P, RNU7-47P, RNU7-50P, RNU7-53P, RNU7-70P, RNU7-77P, RNU7-79P, RNU7-81P, RNU7-87P, RNU7-88P, RNVU1-14, RNVU1-2, RNVU1-21, RNVU1-26, RNVU1-2A, RNVU1-3, RNVU1-31, RNVU1-33, RNY1, RNY1P10, RNY1P12,
RNY1P16, RNY3, RNY3P10, RNY3P12, RNY3P13, RNY4P14, RNY4P25, RNY4P29, RNY4P30, RNY4P34, RNY4P37, RNY4P7, RO60, ROBO1, ROBO3, ROBO4, ROCK1, ROCK1P1, ROCK2, ROGDI, ROM1, ROMO1, ROPN1, ROPN1B, ROPN1L,
ROR1, ROR1-AS1, RORA-AS1, RP1, RP9, RP9P, RPA1, RPA3, RPAIN, RPAP1, RPAP2, RPAP3, RPE, RPE65, RPEL1, RPEP1, RPF1, RPF2, RPGR, RPGRIP1, RPGRIP1L, RPH3A, RPH3AL, RPIA, RPL10,
RPL10AP6, RPL10L, RPL10P12, RPL10P15, RPL10P4, RPL10P6, RPL10P7, RPL11, RPL11P4, RPL12, RPL12P25, RPL12P34, RPL12P5, RPL13, RPL13A, RPL13AP14, RPL13AP27, RPL13AP6, RPL13P11, RPL13P5, RPL13P6, RPL13P8, RPL14, RPL14P1, RPL15,
RPL15P16, RPL15P3, RPL17, RPL17-C18orf32, RPL17P13, RPL17P17, RPL17P22, RPL17P26, RPL17P31, RPL17P41, RPL17P50, RPL18, RPL18A, RPL18AP1, RPL18AP11, RPL18AP12, RPL18AP13, RPL18AP3, RPL19, RPL19P1, RPL19P14, RPL21, RPL21P1, RPL21P10, RPL21P100,
RPL21P110, RPL21P112, RPL21P117, RPL21P122, RPL21P123, RPL21P128, RPL21P129, RPL21P14, RPL21P18, RPL21P21, RPL21P26, RPL21P28, RPL21P36, RPL21P4, RPL21P48, RPL21P49, RPL21P5, RPL21P54, RPL21P57, RPL21P65, RPL21P76, RPL21P8, RPL21P83, RPL21P87, RPL21P89,
RPL21P90, RPL21P93, RPL21P96, RPL22, RPL22L1, RPL23, RPL23A, RPL23AP21, RPL23AP23, RPL23AP31, RPL23AP40, RPL23AP41, RPL23AP42, RPL23AP49, RPL23AP51, RPL23AP52, RPL23AP6, RPL23AP62, RPL23AP72, RPL23AP79, RPL23AP82, RPL23AP90, RPL23AP92, RPL23AP97, RPL23P3,
RPL23P5, RPL24, RPL24P2, RPL24P7, RPL24P8, RPL26, RPL26L1, RPL26L1-AS1, RPL26P10, RPL26P11, RPL26P2, RPL26P3, RPL26P33, RPL26P4, RPL27, RPL27A, RPL27AP3, RPL27AP4, RPL27P4, RPL27P5, RPL27P6, RPL27P8, RPL28, RPL29, RPL29P34,
RPL3, RPL30, RPL30P16, RPL31, RPL31P10, RPL31P14, RPL31P15, RPL31P17, RPL31P18, RPL31P19, RPL31P22, RPL31P23, RPL31P27, RPL31P28, RPL31P30, RPL31P31, RPL31P36, RPL31P4, RPL31P41, RPL31P44, RPL31P46, RPL31P62, RPL32, RPL32P18, RPL32P3,
RPL32P32, RPL32P7, RPL34-DT, RPL34P13, RPL34P21, RPL34P28, RPL34P5, RPL34P6, RPL34P9, RPL35A, RPL35AP14, RPL35AP17, RPL35AP6, RPL36, RPL36A, RPL36AL, RPL36AP1, RPL36AP11, RPL36AP17, RPL36AP21, RPL36AP48, RPL36P1, RPL36P10, RPL36P11, RPL36P17,
RPL36P20, RPL36P6, RPL36P7, RPL37, RPL37A, RPL37A-DT, RPL37AP6, RPL37P12, RPL37P17, RPL37P19, RPL39, RPL39P16, RPL3P11, RPL3P6, RPL3P8, RPL4, RPL41, RPL4P4, RPL4P6, RPL5, RPL5P16, RPL5P18, RPL5P21, RPL5P24, RPL5P28,
RPL5P3, RPL5P5, RPL6, RPL6P21, RPL6P26, RPL6P31, RPL7, RPL7A, RPL7AP22, RPL7AP25, RPL7AP3, RPL7AP31, RPL7AP32, RPL7AP39, RPL7AP43, RPL7AP44, RPL7AP47, RPL7AP50, RPL7AP60, RPL7AP65, RPL7AP67, RPL7AP74, RPL7AP82, RPL7AP83, RPL7AP9,
RPL7L1, RPL7L1P10, RPL7P10, RPL7P11, RPL7P12, RPL7P13, RPL7P17, RPL7P44, RPL8, RPL9, RPL9P12, RPL9P14, RPL9P17, RPL9P24, RPL9P28, RPL9P3, RPL9P30, RPLP0, RPLP0P8, RPLP1, RPLP1P13, RPLP1P3, RPLP2, RPN1, RPN2,
RPP14, RPP25L, RPP30, RPP38, RPP38-DT, RPP40, RPPH1, RPPH1-2P, RPRD1A, RPRD1B, RPRD2, RPS10, RPS10-NUDT3, RPS10P26, RPS10P30, RPS10P6, RPS10P9, RPS11P5, RPS12, RPS12P12, RPS12P17, RPS12P18, RPS12P2, RPS12P28, RPS12P31,
RPS12P5, RPS12P6, RPS12P7, RPS13, RPS13P1, RPS13P4, RPS13P6, RPS14, RPS15A, RPS15AP1, RPS15AP11, RPS15AP16, RPS15AP18, RPS15AP23, RPS15AP29, RPS15AP5, RPS15P7, RPS16, RPS17, RPS17P10, RPS17P12, RPS18, RPS18P2, RPS18P5, RPS19,
RPS19BP1, RPS2, RPS20, RPS20P15, RPS20P23, RPS20P25, RPS20P28, RPS20P29, RPS20P9, RPS21, RPS21-DT, RPS23, RPS23P10, RPS24, RPS24P10, RPS24P12, RPS24P5, RPS25, RPS26P21, RPS26P27, RPS26P31, RPS26P9, RPS27A, RPS27AP12, RPS27AP2,
RPS27AP3, RPS27AP4, RPS27AP8, RPS27L, RPS27P1, RPS27P16, RPS27P30, RPS28P5, RPS29, RPS29P14, RPS29P19, RPS29P22, RPS2P13, RPS2P15, RPS2P20, RPS2P23, RPS2P28, RPS2P32, RPS2P39, RPS2P4, RPS2P42, RPS2P47, RPS2P5, RPS2P50, RPS3,
RPS3A, RPS3AP1, RPS3AP12, RPS3AP18, RPS3AP20, RPS3AP25, RPS3AP28, RPS3AP3, RPS3AP34, RPS3AP43, RPS3AP44, RPS3AP46, RPS3P1, RPS3P3, RPS4X, RPS4XP11, RPS4XP14, RPS4XP16, RPS4XP2, RPS5, RPS5P2, RPS5P5, RPS6, RPS6KA1, RPS6KA2,
RPS6KA4, RPS6KA5, RPS6KB1, RPS6KB2, RPS6KL1, RPS6P11, RPS6P17, RPS6P3, RPS6P9, RPS7, RPS7P10, RPS7P3, RPS8, RPS8P5, RPS9, RPS9P3, RPSA, RPSAP13, RPSAP25, RPSAP28, RPSAP31, RPSAP33, RPSAP42, RPSAP46, RPTOR,
RPUSD3, RPUSD4, RRAGA, RRAGB, RRAGC, RRAGC-DT, RRAGD, RRAS, RRAS2, RRBP1, RREB1, RRM1, RRM2, RRM2B, RRN3, RRP1, RRP12, RRP15, RRP1B, RRP36, RRP7BP, RRP8, RRP9, RRS1-DT, RSAD1,
RSAD2, RSBN1, RSBN1L, RSF1, RSKR, RSL24D1, RSPH3, RSPH4A, RSPO2, RSPRY1, RSRC1, RSRC2, RSRP1, RTEL1, RTEL1-TNFRSF6B, RTF1, RTF2, RTKN, RTL10, RTN2, RTN4, RTN4IP1, RTN4RL1-AS1, RTN4RL2, RTP2,
RTRAF, RTTN, RUBCN, RUBCNL, RUFY1, RUFY2, RUFY3, RUMY1, RUNDC1, RUNDC3A, RUNDC3B, RUNX1T1, RUSC1, RUSC1-AS1, RUSC2, RUSF1, RUSF1-DT, RUVBL1, RUVBL1-AS1, RUVBL2, RWDD1, RWDD2A, RWDD2B, RWDD3, RWDD3-DT,
RWDD4, RXRB, RXYLT1, RXYLT1-AS1, RYK, RYR3, S100A1, S100A10, S100A13, S100A16, S100A2, S100A3, S100A6, S100PBP, S100Z, S1PR2, SAA2, SAA2-SAA4, SAA4, SAAL1, SACK1C, SACK1D, SACK1E, SACK1G, SACK1H,
SACM1L, SACS, SAE1, SAFB, SAFB2, SAG, SAGE1, SALL1, SALL2, SALL3, SALL4P5, SALRNA3, SAMD10, SAMD11, SAMD11P1, SAMD12, SAMD13, SAMD14, SAMD15, SAMD3, SAMD4A, SAMD4B, SAMD8, SAMHD1, SAMM50,
SAMMSON, SAMSN1, SAMTOR, SANBR, SAP130, SAP18, SAP30, SAP30-DT, SAP30BP, SAP30BP-AS1, SAP30L, SAP30L-AS1, SAPCD2, SAPCD2P2, SAR1A, SAR1B, SARAF, SARDH, SARNP, SARS2, SART1, SART3, SASH1, SASH3, SASS6,
SAT1, SAT1-DT, SAT2, SATB1, SATB2, SATB2-AS1, SAV1, SAXO2, SAXO3, SAXO5, SAXO6, SAYSD1, SBDS, SBDSP1, SBF2, SBF2-AS1, SBK1, SBNO1, SBNO1-AS1, SBNO2, SC5D, SCAANT1, SCAF1, SCAF11, SCAF4,
SCAF8, SCAI, SCAMP1, SCAMP1-AS1, SCAMP2, SCAMP3, SCAMP4, SCAND1, SCAND3, SCAND3-AS1, SCAP, SCAPER, SCARB1, SCARNA11, SCARNA12, SCARNA13, SCARNA16, SCARNA17, SCARNA18B, SCARNA2, SCARNA20, SCARNA4, SCARNA7, SCARNA8, SCARNA9,
SCART1, SCAT1, SCCPDH, SCD, SCD5, SCEL, SCEL-AS1, SCFD1, SCG2, SCG3, SCG5, SCG5-AS1, SCGB1C1, SCGB2A1, SCGB2B2, SCGN, SCHIP1, SCIN, SCIRT, SCLT1, SCLY, SCMH1, SCMH1-DT, SCML1, SCML2P1,
SCN1A, SCN1B, SCN2A, SCN4A, SCN5A, SCN8A, SCO1, SCO2, SCOC, SCP2, SCPEP1, SCRG1, SCRIB, SCRN1, SCRN2, SCRN3, SCUBE2, SCYL1, SCYL2, SCYL2P1, SCYL3, SDAD1, SDAD1-AS1, SDC1, SDC2,
SDCBP, SDCBP2, SDCBP2P1, SDCCAG8, SDF2, SDF4, SDHA, SDHAF2, SDHAP1, SDHAP2, SDHAP4, SDHB, SDHBP1, SDHC, SDHD, SDK2, SDR16C5, SDR16C6P, SDR39U1, SDSL, SEC11A, SEC13, SEC14L1, SEC14L2, SEC14L5,
SEC16A, SEC1P, SEC22B, SEC22C, SEC23A, SEC23A-AS1, SEC23B, SEC23IP, SEC24A, SEC24B-AS1, SEC24C, SEC24D, SEC31A, SEC61A1, SEC61A2, SEC61B, SEC61G, SEC61G-DT, SEC62, SEC63, SECISBP2, SECISBP2L, SEH1L, SEL1L, SEL1L2,
SEL1L3, SELENBP1, SELENOF, SELENOH, SELENOI, SELENON, SELENOO, SELENOOLP, SELENOP, SELENOS, SELENOT, SELENOW, SEM1, SEMA3A, SEMA3B, SEMA3C, SEMA3F, SEMA4B, SEMA4C, SEMA4D, SEMA5A, SEMA5B, SEMA6A, SEMA6C, SEMA7A,
SENP1, SENP2, SENP3, SENP5, SENP6, SENP7, SENP8, SEPHS1, SEPSECS, SEPTIN1, SEPTIN10, SEPTIN11, SEPTIN2, SEPTIN4, SEPTIN4-AS1, SEPTIN5, SEPTIN7, SEPTIN7-DT, SEPTIN7P1, SEPTIN7P10, SEPTIN7P2, SEPTIN7P6, SEPTIN7P7, SEPTIN7P9, SEPTIN8,
SEPTIN9, SERAC1, SERBP1, SERF2, SERGEF, SERHL, SERINC3, SERINC4, SERINC5, SERP1, SERPINA1, SERPINA12, SERPINA2, SERPINA3, SERPINB1, SERPINB2, SERPINB6, SERPINB7, SERPINB8, SERPINE1, SERPINE2, SERPINH1, SERPINI1, SERTAD2, SERTAD3,
SERTAD3-AS1, SERTAD4, SESN1, SESTD1, SET, SETD1A, SETD1B, SETD2, SETD3, SETD4, SETD5, SETD6, SETD9, SETDB1, SETDB2, SETMAR, SETP11, SETX, SEZ6, SEZ6L2, SF1, SF3A2, SF3A3, SF3B1, SF3B2,
SF3B3, SF3B4, SF3B5, SF3B6, SFI1, SFMBT1, SFMBT2, SFN, SFPQ, SFR1, SFSWAP, SFT2D1, SFT2D2, SFXN1, SFXN2, SFXN4, SFXN5, SGCA, SGCB, SGCE, SGF29, SGIP1, SGK1, SGK3, SGMS1,
SGMS2, SGO1, SGO1P1, SGO2, SGPL1, SGPP1, SGSM2, SGSM3, SGTA, SGTB, SH2B1, SH2B2, SH2B3, SH2D2A, SH2D3C, SH2D5, SH2D6, SH2D7, SH3BGR, SH3BGRL3, SH3BP2, SH3BP4, SH3BP5, SH3BP5-AS1, SH3BP5L,
SH3D19, SH3GL1, SH3GL3, SH3GLB1, SH3KBP1, SH3PXD2A, SH3PXD2A-AS1, SH3PXD2B, SH3RF1, SH3RF2, SH3RF3, SH3TC1, SH3TC2, SH3TC2-DT, SH3YL1, SHANK1, SHARPIN, SHB, SHBG, SHC1, SHC4, SHCBP1, SHCBP1L, SHF, SHFL,
SHISA4, SHISA5, SHISAL2B, SHKBP1, SHLD1, SHLD2, SHLD3, SHMT1, SHMT2, SHOC1, SHOC2, SHOX2, SHPK, SHPRH, SHQ1, SHROOM1, SHROOM3, SHTN1, SIAE, SIAH1, SIAH2, SIDT1, SIDT2, SIGIRR, SIGLEC11,
SIGLEC12, SIGLEC15, SIGLEC6, SIGLECL1, SIGMAR1, SIK2, SIK3, SIKE1, SIL1, SIM2, SIMC1, SIN3A, SINHCAF, SIPA1, SIPA1L1, SIPA1L3, SIRAL1, SIRAL2, SIRLNT, SIRPB1, SIRPG, SIRT1, SIRT3, SIRT4, SIRT5,
SIRT6, SIRT7, SIVA1, SIX1, SIX2, SIX4, SIX5, SKA3, SKAP1, SKAP1-AS2, SKAP2, SKI, SKIC2, SKIC3, SKIC8, SKIL, SKP1, SKP1P5, SKP2, SLAIN1, SLAIN2, SLAMF7, SLAMF9, SLC10A1, SLC10A3,
SLC10A5, SLC10A5P1, SLC11A2, SLC12A1, SLC12A2, SLC12A2-DT, SLC12A4, SLC12A5, SLC12A5-AS1, SLC12A6, SLC12A7, SLC12A8, SLC12A9, SLC12A9-AS1, SLC13A4, SLC14A1, SLC14A2, SLC15A1, SLC15A2, SLC15A4, SLC16A1, SLC16A13, SLC16A3, SLC16A4, SLC16A5,
SLC16A6, SLC16A7, SLC16A9, SLC17A5, SLC17A7, SLC17A9, SLC18B1, SLC19A1, SLC19A2, SLC19A3, SLC1A1, SLC1A3, SLC1A4, SLC1A5, SLC20A1, SLC20A2, SLC22A14, SLC22A15, SLC22A20P, SLC22A23, SLC22A24, SLC22A31, SLC22A4, SLC22A5, SLC23A2,
SLC23A3, SLC24A1, SLC24A5, SLC25A10, SLC25A11, SLC25A12, SLC25A13, SLC25A15, SLC25A16, SLC25A17, SLC25A19, SLC25A20, SLC25A21, SLC25A22, SLC25A23, SLC25A24, SLC25A25, SLC25A26, SLC25A28, SLC25A29, SLC25A3, SLC25A30, SLC25A32, SLC25A35, SLC25A36,
SLC25A37, SLC25A39, SLC25A3P1, SLC25A4, SLC25A40, SLC25A44, SLC25A45, SLC25A46, SLC25A5, SLC25A5-AS1, SLC25A51, SLC25A5P5, SLC25A6, SLC25A6P3, SLC26A11, SLC26A2, SLC26A3, SLC26A4, SLC26A5, SLC26A6, SLC26A7, SLC26A9, SLC27A1, SLC27A4, SLC27A5,
SLC28A2-AS1, SLC29A3, SLC2A1, SLC2A1-DT, SLC2A11, SLC2A13, SLC2A14, SLC2A2, SLC2A3, SLC2A4, SLC2A4RG, SLC30A1, SLC30A3, SLC30A4, SLC30A5, SLC30A6, SLC30A6-DT, SLC30A7, SLC30A9, SLC31A2, SLC33A1, SLC33A2, SLC35A1, SLC35A2, SLC35A3,
SLC35A4, SLC35A5, SLC35B1, SLC35B2, SLC35B4, SLC35D2, SLC35D4, SLC35E1, SLC35E2B, SLC35E3, SLC35E4, SLC35F2, SLC35F5, SLC35G1, SLC35G2, SLC35G5, SLC35H1, SLC36A1, SLC36A2, SLC36A4, SLC37A2, SLC37A4, SLC38A1, SLC38A10, SLC38A11,
SLC38A2, SLC38A2-AS1, SLC38A4, SLC38A4-AS1, SLC38A6, SLC38A7, SLC38A9, SLC39A1, SLC39A10, SLC39A11, SLC39A12-AS1, SLC39A13, SLC39A13-AS1, SLC39A3, SLC39A5, SLC39A6, SLC39A7, SLC39A9, SLC3A1, SLC3A2, SLC41A2, SLC41A3, SLC41A3-AS1, SLC43A1, SLC43A2,
SLC43A3, SLC44A1, SLC44A2, SLC44A3, SLC44A3-AS1, SLC44A4, SLC45A2, SLC45A3, SLC45A4, SLC46A3, SLC47A2, SLC48A1, SLC49A3, SLC49A4, SLC4A10, SLC4A11, SLC4A1AP, SLC4A1APP2, SLC4A2, SLC4A3, SLC4A7, SLC4A8, SLC4A8-AS1, SLC50A1, SLC51B

Factor: SSRP1 (structure specific recognition protein 1)
